extrahepatic bile duct carcinoma
Homo sapiens, Alliance of Genome Resources disease annotations

A cholangiocarcinoma that arises from the extrahepatic bile ducts.

Identifier: DOID:4682
Synonyms: carcinoma of extrahepatic bile duct; extrahepatic bile duct cancer
Parent terms: is a cholangiocarcinoma
Child terms with annotated genes: extrahepatic bile duct adenocarcinoma (4)
Evidence codes: IEP expression pattern

Associated genes (1):
- XPO1 (exportin 1): marker, IEP PMID:27279267

Further genes annotated to more specific terms (4):
BAP1, PBRM1, RAC1, SLC7A5
